Organism: Caenorhabditis elegans
Source: WormEnrichr library GO Biological Process AutoRIF Predicted zscore
Set type: genes predicted for the term from their co-expression with genes already linked to it

Genes (200):
pig-1, ani-1, tbc-2, memi-1, lotr-1, C16C8.12, imb-3, npp-9, ing-3, plk-2, nefr-1, apc-17, npp-10, zyg-9, rrf-3, heri-1, gsox-1, wdr-5.3, capg-1, npp-6, samp-1, ints-2, D1044.6, pole-1, dna-2,
F46B6.5, set-14, wee-1.3, hpr-17, ulp-2, pigg-1, R07B7.2, exo-1, C30G12.6, ythc-2, orc-1, Y50D4C.6, smc-5, pola-1, nse-1, C28A5.1, scc-1, daf-18, wago-1, K12D12.5, pos-1, tdpt-1, ints-4, duo-1, zim-3,
mex-1, mip-1, rnp-8, zif-1, nfx-1, K09E3.7, npp-3, hcp-1, daz-1, dog-1, prom-1, bltp-2, snpc-4, npp-14, puf-6, cdt-2, drp-1, hpo-40, C50F2.2, lin-54, unc-59, ppm-1.D, icp-1, R119.1, C16A11.4,
mip-2, F48A11.4, C50E3.5, R06C7.2, npp-8, T07C4.3, plk-1, gld-3, Y37E11AL.3, mbtr-1, msh-6, ctnb-1, sun-1, smc-4, hrde-1, rmh-1, Y4C6B.1, rpt-1, cpb-3, puf-8, R05H10.3, cfp-1, sep-1, nos-3, sumv-1,
isw-1, nyn-2, ccz-1, nemp-1, zwl-1, glp-1, polq-1, herd-1, syp-5, Y53F4B.9, zipt-7.1, F55A12.5, mut-7, Y14H12B.2, C16A11.3, orc-4, gtbp-1, mre-11, taf-2, tbc-20, smc-6, mex-5, C32D5.10, rad-54.L, W09D6.1,
pqn-59, T11G6.5, nos-1, smgl-2, dnsn-1, algn-8, F19B10.5, mes-4, gla-3, cyk-4, snpc-1.2, wrn-1, T23H2.3, oops-1, gls-1, sqv-5, brf-1, scc-3, F01G4.4, rpn-5, tag-266, deps-1, xnd-1, ddx-15, M01F1.8,
chk-1, mcm-2, cdc-25.1, pold-1, clk-2, rpap-2, C09D4.4, klp-19, gon-4, sur-2, pid-5, fem-2, F54D10.5, chin-1, prg-1, xpo-2, F26F2.7, slfl-3, xpf-1, F26G1.1, rga-3, fcd-2, H04D03.2, rtel-1, aap-1,
dscc-1, tsen-54, F59A3.2, trcs-2, rad-51, F45F2.10, tbp-1, hrpk-2, npp-7, mina-1, him-1, C50B6.3, cdc-48.1, pie-1, gldr-2, sup-17, him-3, Y48G1C.8, rsa-2, ani-2, F52C6.3, tim-1, ztf-8, rae-1, Y37H2A.18

Gene list: DNA metabolic process (GO:0006259)
